Drosophila paulistorum: curated Gene Ontology annotations
Source: UniProt-GOA
Evidence codes: ISS sequence or structural similarity

alcohol dehydrogenase (NAD+) activity (molecular function, GO:0004022)
- Adh (Alcohol dehydrogenase): enables, ISS

alcohol catabolic process (biological process, GO:0046164)
- Adh: involved in, ISS
